Organism: Homo sapiens
Source: Human Protein Atlas

Genes (35):
- AMHR2 (anti-Mullerian hormone receptor type 2)
- BSPRY (B-box and SPRY domain containing)
- CDK15 (cyclin dependent kinase 15)
- CFD (complement factor D)
- CMA1 (chymase 1)
- CPA3 (carboxypeptidase A3)
- CRLF2 (cytokine receptor like factor 2)
- CTSG (cathepsin G)
- ERVFRD-1 (endogenous retrovirus group FRD member 1, envelope)
- EVPL (envoplakin)
- GAS1 (growth arrest specific 1)
- GATA1 (GATA binding protein 1)
- GCSAML (germinal center associated signaling and motility like)
- IL5RA (interleukin 5 receptor subunit alpha)
- KIT (KIT proto-oncogene, receptor tyrosine kinase)
- LAX1 (lymphocyte transmembrane adaptor 1)
- MPIG6B (megakaryocyte and platelet inhibitory receptor G6b)
- MRGPRX2 (MAS related GPR family member X2)
- MS4A2 (membrane spanning 4-domains A2)
- MYB (MYB proto-oncogene, transcription factor)
- OMD (osteomodulin)
- OR14L1 (olfactory receptor family 14 subfamily L member 1)
- RAB27B (RAB27B, member RAS oncogene family)
- RAB44 (RAB44, member RAS oncogene family)
- RGS13 (regulator of G protein signaling 13)
- RHEX (regulator of hemoglobinization and erythroid cell expansion)
- SIGLEC6 (sialic acid binding Ig like lectin 6)
- SIGLEC8 (sialic acid binding Ig like lectin 8)
- SLC18A2 (solute carrier family 18 member A2)
- SLC8A3 (solute carrier family 8 member A3)
- TPSAB1 (tryptase alpha/beta 1)
- TPSB2 (tryptase beta 2)
- TPSD1 (tryptase delta 1)
- TRIM63 (tripartite motif containing 63)
- UBXN10 (UBX domain protein 10)

Gene class: Adipose subcutaneous - Mast cells (cell type enriched in tissue)
